GO term: mRNA 5'-UTR binding
Species: Aspergillus nidulans FGSC A4
Database: Gene Ontology annotations
Description: Binding to an mRNA molecule at its 5' untranslated region.
Identifier: GO:0048027
Synonyms: mRNA 5' UTR binding
Parent terms: is a mRNA binding
Aspect: molecular function
Evidence codes: IEA electronic annotation

Genes annotated directly (2):
- ANIA_03223 (6-phosphofructo-1-kinase): enables, IEA
- ssdA (mRNA-binding translational repressor SSD1): enables, IEA
